Organism: Rattus norvegicus
Source: PathWhiz, Enrichment Map gene sets
Note: members projected from human orthologs

Genes (61):
Fau, Hars1, LOC100360522, Rack1, Rpl10, Rpl11, Rpl13, Rpl13a, Rpl14, Rpl15, Rpl17, Rpl18, Rpl18a, Rpl19, Rpl22, Rpl23, Rpl23a, Rpl24, Rpl26, Rpl27, Rpl27a, Rpl28, Rpl3, Rpl30, Rpl31,
Rpl32, Rpl34, Rpl35, Rpl35a, Rpl37, Rpl39, Rpl4, Rpl7, Rpl8l1, Rplp0, Rplp2, Rps10, Rps11, Rps12, Rps14, Rps15a, Rps16l1, Rps17l2, Rps18l1, Rps19, Rps2, Rps20l2, Rps21, Rps23, Rps25,
Rps26, Rps27, Rps29, Rps3, Rps3a, Rps5, Rps6, Rps7, Rps8, Rpsa, Uba52

Pathway: Protein Synthesis: Histidine
Identifier: PW112929
